Organism: Homo sapiens
Source: ChEA3 tissue library, muscle
Content: genes co-expressed with the factor in samples of this tissue

Co-expressed genes (300):
PARP9, DTX3L, IFI35, PLSCR1, ZNFX1, OAS2, OAS1, OAS3, IFIH1, TRIM21, ISG15, DDX60, IFI44L, SAMD9L, HERC6, GBP1, HERC5, PARP14, RIGI, IFI44, IFIT3, SAMD9, MX1, IFIT1, RP11-383F6.1,
TDRD7, EPSTI1, PARP12, DHX58, IFIT2, IFI6, RTP4, CD68, USP18, TAP1, GBP3, TRIM34, PLAAT2, TLR3, IFIT5, IFITM1, IFI27, TAP2, MX2, UBE2L6, IFI16, THEMIS2, SLC15A3, DDX60L, OASL,
CXCL11, AIM2, PSMB9, APOBEC3G, ZC3HAV1, GBP5, EIF2AK2, IRF9, IRF7, LAP3, IL7R, PHF11, BIRC3, NT5E, SLC6A15, HLA-E, CASP1, RAB27B, SP100, PNPT1, BTN3A3, TRIM22, APOL2, ISG20, ARL14EPL,
ZDHHC4P1, B2M, TNFRSF6B, SHFL, RNF213, TRIM5, UBA7, IFNB1, IL4I1, HLA-F, MLKL, MT1E, IFI30, STAT1, GBP2, TNFSF13B, PSMB8, TRIM14, CD5L, AC009950.1, ADAR, HLA-A, SCARB2, APOL1, AC097711.1,
TRIM25, HNRNPLP1, TMEM171, CTSL, CAPG, BLZF1, HLA-B, ANO7L1, AKR1C1, SP140L, RSAD2, CLEC2B, LGALS3BP, CXCL10, RP3-399J4.4, RP11-651J20.1, TMTC1, MTCO1P18, TUT7, HELZ2, RP11-72M10.4, SLFN12, BTN3A2, LY6E, ZPLD1,
CMPK2, NFE2L3, CBX1P3, CTSS, TRIM38, ELF1, DMRTC2, TNFSF10, STAT2, NBPF21P, UHRF2, AC007253.1, TMEM123, TMSB10, MYF5, TNFRSF10A, PI4K2B, MAX, IDO1, NRSN1, TIPE3, FKBP15, SP140, OR10AC1, SLC31A2,
PARP4, CA9, AC008522.1, RPS6KC1, C3AR1, RP11-466G12.3, AC023908.1, RP11-758I14.3, TREX1, APOL6, AKR1C2, CASP4, WASHC4, TMX1, NATP, OR2AO1P, RPSAP52, S100A6, CLCA3P, CCL5, UNC93B1, RAET1L, ATP5PBP1, HDX, ETV7,
PARP10, BATF2, TBC1D3H, BTN3A1, DPYD, NMI, HLA-C, LGALS9, DUSP4, FAS, SOAT1, SNAPC1, TEC, NOC3L, JADE2, SECTM1, CYCSP42, HIF1A, RGS2, YBX2P1, KRTAP1-5, IFIT1B, BCAR3, RP11-717K11.2, RP11-424M22.1,
BST2, EVC2, BIRC2, RP4-641G12.3, NLRC5, VEGFC, RGS20, UAP1, SEC22B, SYT1, DKK1, RP5-837J1.1, MET, BTC, PDZPH1P, POLK, RP11-288C17.1, MLPH, TGFBR2, ZNF350, NUB1, ZNF354B, TMEM62, HPS3, TRIAP1P1,
PANK2, BBS12, NOD2, WTAP, ZBP1, PSORS1C1, RP11-478B9.3, CYP19A1, TLR2, BRCA2, ELL2, TBK1, PLAAT4, DPP4, TMOD3, PRDM8, RP11-686D22.3, CSNK1G1, FPR1, KRT18P46, CBR1, CMTR1, ARHGEF28, UBA6, CCDC89,
SLC35G2, MIER1, PTGFR, FSIP1, LRRC17, LPXN, IQGAP1, GSAP, AKAP10, UTP25, XAF1, IRF2, C17orf67, KRT8P47, SQOR, RP11-12A2.1, CASP7, C3orf38, ZNF267, DNER, PGAM1P13, AC064853.3, EEF1A1P37, OVCH1, ARL2BPP4,
MYEOV, ID1, TWIST1, CASP8, XRN1, WASHC2A, MOSMO, GLYATL2, RGS17, CHMP5, AL022397.1, RP11-335M9.1, PLAUR, WARS1, IL12A, CARD6, BAZ1A, PLSCR2, RAET1G, PARP8, ANKIB1, SRGN, FAM187A, EMP3, EFL1P2

Transcription factor: SP110 (SP110 nuclear body protein)
